# lipophagy

Organism: Mus musculus
Source: miEAA, miRPathDB GO Biological process mature

microRNAs (1):
mmu-miR-16-5p
